Compound: oxybenzone
Species: Homo sapiens
Database: DSigDB
Evidence: text mining of abstracts

Genes named with it (2):
- BP3: PMID 23810862, 19910045, 24719881, 22542301, 23186632, 24362986
- SLC7A1 (solute carrier family 7 member 1): PMID 24463399, 24710638, 24129001, 22790701, 23037998
